Gene set: semaphorins
Species: Homo sapiens
Database: Harmonizome dataset GeneRIF Biological Term Annotations
Set type: biological term
Association: gene-biological term associations from literature-supported statements describing functions of genes
Measurement: association by literature curation

Genes (7):
- NRP1 (neuropilin 1)
- NRP2 (neuropilin 2)
- SEMA3A (semaphorin 3A)
- SEMA3C (semaphorin 3C)
- SEMA3E (semaphorin 3E)
- SEMA3F (semaphorin 3F)
- VEGFA (vascular endothelial growth factor A)
